positive regulation of autophagosome maturation
Drosophila melanogaster, Gene Ontology annotations

Any process that activates or increases the frequency, rate or extent of autophagosome maturation.

Identifier: GO:1901098
Synonyms: activation of autophagosome maturation; positive regulation of autophagic vacuole fusion; positive regulation of autophagosome fusion; up regulation of autophagic vacuole fusion; up regulation of autophagic vacuole maturation; up regulation of autophagosome maturation
Parent terms: is a positive regulation of organelle organization; is a positive regulation of macroautophagy; is a positive regulation of protein-containing complex disassembly; is a regulation of autophagosome maturation
Regulates: positively regulates autophagosome maturation
Aspect: biological process
Evidence codes: IMP mutant phenotype

Genes annotated directly (4):
- tty (tweety): involved in, IMP PMID:37870193
- Rab21 (Rab21): involved in, IMP PMID:25648148
- Sbf (SET domain binding factor): involved in, IMP PMID:25648148
- Mitf (mitf): involved in, IMP PMID:26761346
